Organism: Homo sapiens
Source: Alliance of Genome Resources disease annotations
Evidence codes: IAGP association of genotype and phenotype; IEA electronic annotation

Associated genes (8):
- GAR1 (GAR1 ribonucleoprotein): implicated via orthology, IEA based on gar1 (Dre)
- TP53 (tumor protein p53): implicated via orthology, IEA based on Trp53 (Mmu)
- DCLRE1B (DNA cross-link repair 1B): implicated, IAGP
- TEN1 (TEN1 subunit of CST complex): implicated via orthology, IEA based on Ten1 (Mmu)
- DKC1 (dyskerin pseudouridine synthase 1): implicated via orthology, IEA based on Nop60B (Dme); IEA based on Dkc1 (Mmu), Nop60B (Dme), dkc1 (Dre) | implicated, IAGP PMID:10364516; IAGP PMID:10583221; IAGP PMID:23946118; 2 more
- TINF2 (TERF1 interacting nuclear factor 2): implicated via orthology, IEA based on Tinf2 (Mmu)
- WRAP53 (WD repeat containing antisense to TP53): implicated, IAGP PMID:21205863
- NOP10 (NOP10 ribonucleoprotein): implicated via orthology, IEA based on nop10 (Dre)

Further genes annotated to more specific terms (7):
ACD, TERC, TYMS, TERT, RTEL1, NHP2, PARN

Disease: dyskeratosis congenita
A skin disease characterized by cutaneous pigmentation, premature graying, dystrophy of the nails, leukoplakia of the oral mucosa, continuous lacrimation due to atresia of the lacrimal ducts, often thrombocytopenia, anemia, testicular atrophy in the male carriers and predisposition to cancer.
Identifier: DOID:2729
Parent terms: is a digenic disease; is a Skin Abnormalities; is a Genetic Skin Diseases
Child terms with annotated genes: digenic dyskeratosis congenita (1); Autosomal Dominant Dyskeratosis Congenita (4); Autosomal Recessive Dyskeratosis Congenita (5)
